Organism: Homo sapiens
Source: Probes & Drugs

Targets (6):
- LMNA (lamin A/C): biochemical pActivity 6.25
- FTL (ferritin light chain): biochemical pActivity 4.45
- NR3C1 (nuclear receptor subfamily 3 group C member 1): agonist; drug target
- HIF1A (hypoxia inducible factor 1 subunit alpha): biochemical pActivity 8.4
- ANXA1 (annexin A1): agonist
- NPSR1 (neuropeptide S receptor 1): biochemical pActivity 5.6

Compound: DIFLUPREDNATE
